Organism: Xenopus tropicalis
Source: Gene Ontology annotations
Aspect: molecular function
Evidence codes: IBA biological aspect of ancestor; IEA electronic annotation

Genes annotated directly (6):
- tnks2 (tankyrase, TRF1-interacting ankyrin-related ADP-ribose polymerase 2): enables, IBA
- asb12.2 (ankyrin repeat and SOCS box containing 12): enables, IBA
- camsap2: enables, IEA
- camsap1: enables, IEA
- camsap3: enables, IEA
- LOC100497775 (ankyrin-3): enables, IBA

GO term: spectrin binding
Binding to spectrin, a protein that is the major constituent of the erythrocyte cytoskeletal network. It associates with band 4.1 (see band protein) and actin to form the cytoskeletal superstructure of the erythrocyte plasma membrane. It is composed of nonhomologous chains, alpha and beta, which aggregate side-to-side in an antiparallel fashion to form dimers, tetramers, and higher polymers.
Identifier: GO:0030507
Parent terms: is a cytoskeletal protein binding; is a protein-containing complex binding
